Organism: Homo sapiens
Source: DisGeNET, curated associations
Class: Mental or Behavioral Dysfunction

Associated genes (11):
- PTEN (phosphatase and tensin homolog): score 0.40; CTD; 1 papers
- SHANK3 (SH3 and multiple ankyrin repeat domains 3): score 0.33; CTD; 2 papers
- DPYD (dihydropyrimidine dehydrogenase): score 0.32; CTD; 1 papers
- NRXN1 (neurexin 1): score 0.32; CTD; 1 papers
- SETBP1 (SET binding protein 1): score 0.31; CTD; 1 papers
- CNTNAP2 (contactin associated protein 2): score 0.31; CTD; 3 papers
- FOXP2 (forkhead box P2): score 0.31; CTD; 1 papers
- ERF (ETS2 repressor factor): score 0.30; CTD; 1 papers
- GRIN2A (glutamate ionotropic receptor NMDA type subunit 2A): score 0.30; CTD; 1 papers
- KCNA2 (potassium voltage-gated channel subfamily A member 2): score 0.30; CTD; 1 papers
- BCL11A (BCL11 transcription factor A): score 0.30; CTD; 1 papers

Disease: Speech Delay
UMLS: C0241210
